Organism: Mus musculus
Source: DIANA-TarBase v9

Targets supported by HITS-CLIP (6):
Psme3 Tial1 Plec Bag4 E2f2 Foxk1

microRNA: mmu-miR-365-2-5p
